steatocystoma multiplex
Homo sapiens, Alliance of Genome Resources disease annotations

A sebaceous gland disease characterized by the presence of multiple benign sebaceous cysts that has material basis in heterozygous mutation in the KRT17 gene on chromosome 17q21.2.

Identifier: DOID:0111556
Synonyms: multiple sebaceous cyst; multiple sebaceous cysts
Parent terms: is a pachyonychia congenita; is a sebaceous gland disease
Evidence codes: IAGP association of genotype and phenotype

Associated genes (1):
- KRT17 (keratin 17): implicated, IAGP
